microRNA set: EIF4EBP3
Species: Homo sapiens
Database: miEAA, miRTarBase mature

microRNAs (14):
hsa-miR-885-3p, hsa-miR-6134, hsa-miR-4519, hsa-miR-6130, hsa-miR-6129, hsa-miR-6838-5p, hsa-miR-6127, hsa-miR-3622b-5p, hsa-miR-6133, hsa-miR-3126-5p, hsa-miR-6875-5p, hsa-miR-4510, hsa-miR-5693, hsa-miR-6834-5p
